# Aortic Aneurysm, Thoracic

Organism: Homo sapiens
Source: Enrichr library DisGeNET
Set type: genes associated with a disease
Resource: https://www.disgenet.org

Genes (98):
- IL1B (interleukin 1 beta)
- COL9A1 (collagen type IX alpha 1 chain)
- MMP17 (matrix metallopeptidase 17)
- MMP2 (matrix metallopeptidase 2)
- HOTAIR (HOX transcript antisense RNA)
- MIR29A (microRNA 29a)
- ACAT1 (acetyl-CoA acetyltransferase 1)
- COL18A1 (collagen type XVIII alpha 1 chain)
- APP (amyloid beta precursor protein)
- TGFB3 (transforming growth factor beta 3)
- SPP1 (secreted phosphoprotein 1)
- FOXE3 (forkhead box E3)
- AAAS (aladin WD repeat nucleoporin)
- CD6 (CD6 molecule)
- TSHZ1 (teashirt zinc finger homeobox 1)
- PKD2 (polycystin 2, transient receptor potential cation channel)
- DBP (D-box binding PAR bZIP transcription factor)
- PLOD3 (procollagen-lysine,2-oxoglutarate 5-dioxygenase 3)
- AGT (angiotensinogen)
- ERBB2 (erb-b2 receptor tyrosine kinase 2)
- TGFB1 (transforming growth factor beta 1)
- MED12 (mediator complex subunit 12)
- CCL4L2 (C-C motif chemokine ligand 4 like 2)
- HCN4 (hyperpolarization activated cyclic nucleotide gated potassium channel 4)
- PLG (plasminogen)
- CCL4 (C-C motif chemokine ligand 4)
- SERPINE1 (serpin family E member 1)
- NTM (neurotrimin)
- ELN (elastin)
- MYH11 (myosin heavy chain 11)
- UPF3B (UPF3B regulator of nonsense mediated mRNA decay)
- COL1A1 (collagen type I alpha 1 chain)
- MMP9 (matrix metallopeptidase 9)
- BGN (biglycan)
- TGFBR1 (transforming growth factor beta receptor 1)
- SMARCA4 (SWI/SNF related BAF chromatin remodeling complex subunit ATPase 4)
- COL3A1 (collagen type III alpha 1 chain)
- PRKCB (protein kinase C beta)
- SKI (SKI proto-oncogene)
- HIF1A-AS1 (HIF1A antisense RNA 1)
- SMAD4 (SMAD family member 4)
- MYLK (myosin light chain kinase)
- COL11A1 (collagen type XI alpha 1 chain)
- IL10 (interleukin 10)
- NOTCH1 (notch receptor 1)
- CBS (cystathionine beta-synthase)
- COL4A1 (collagen type IV alpha 1 chain)
- TIMP3 (TIMP metallopeptidase inhibitor 3)
- IFNG (interferon gamma)
- TLR4 (toll like receptor 4)
- SMAD3 (SMAD family member 3)
- FBN1 (fibrillin 1)
- COL5A2 (collagen type V alpha 2 chain)
- PRKG1 (protein kinase cGMP-dependent 1)
- ACTA2 (actin alpha 2, smooth muscle)
- MALAT1 (metastasis associated lung adenocarcinoma transcript 1)
- ENG (endoglin)
- COL4A5 (collagen type IV alpha 5 chain)
- CD38 (CD38 molecule)
- FCGRT (Fc gamma receptor and transporter)
- EFEMP2 (EGF-like fibulin extracellular matrix protein 2)
- MFAP5 (microfibril associated protein 5)
- HIF1A (hypoxia inducible factor 1 subunit alpha)
- FBN2 (fibrillin 2)
- SMAD2 (SMAD family member 2)
- AAA1 (aortic aneurysm, familial abdominal 1)
- LOX (lysyl oxidase)
- ARHGAP18 (Rho GTPase activating protein 18)
- PLOD1 (procollagen-lysine,2-oxoglutarate 5-dioxygenase 1)
- PKD1 (polycystin 1, transient receptor potential channel interacting)
- SERPINE2 (serpin family E member 2)
- COL5A1 (collagen type V alpha 1 chain)
- CCL4L1 (C-C motif chemokine ligand 4 like 1)
- VEGFA (vascular endothelial growth factor A)
- EMILIN1 (elastin microfibril interfacer 1)
- TGFBR2 (transforming growth factor beta receptor 2)
- SLC2A10 (solute carrier family 2 member 10)
- VCAN (versican)
- AGTR1 (angiotensin II receptor type 1)
- GATA5 (GATA binding protein 5)
- S100A12 (S100 calcium binding protein A12)
- ADAM17 (ADAM metallopeptidase domain 17)
- FN1 (fibronectin 1)
- JAG1 (jagged canonical Notch ligand 1)
- MAT2A (methionine adenosyltransferase 2A)
- ADAMTS10 (ADAM metallopeptidase with thrombospondin type 1 motif 10)
- COL1A2 (collagen type I alpha 2 chain)
- MAT1A (methionine adenosyltransferase 1A)
- SMAD6 (SMAD family member 6)
- ANKRD44-IT1 (ANKRD44 intronic transcript 1)
- COL9A2 (collagen type IX alpha 2 chain)
- CDKN2B-AS1 (CDKN2B and CDKN2A antisense cis and trans regulatory RNA 1)
- ADAM10 (ADAM metallopeptidase domain 10)
- ANKRD44 (ankyrin repeat domain 44)
- TGFB2 (transforming growth factor beta 2)
- ACE (angiotensin I converting enzyme)
- ACVRL1 (activin A receptor like type 1)
- B3GAT3 (beta-1,3-glucuronyltransferase 3)
